Chloro-IB-MECA
Homo sapiens, Probes & Drugs

Targets (11):
- GMNN (geminin DNA replication inhibitor): biochemical pActivity 4.7
- BLM (BLM RecQ like helicase): biochemical pActivity 4.6
- HPGD (15-hydroxyprostaglandin dehydrogenase): biochemical pActivity 4.65
- MAPK1 (mitogen-activated protein kinase 1): biochemical pActivity 4.6
- LMNA (lamin A/C): biochemical pActivity 4.68
- THRB (thyroid hormone receptor beta): biochemical pActivity 4.3
- ADORA3 (adenosine A3 receptor): cellular pActivity 6.44
- MAPT (microtubule associated protein tau): biochemical pActivity 4.8
- ALDH1A1 (aldehyde dehydrogenase 1 family member A1): biochemical pActivity 4.85
- PMP22 (peripheral myelin protein 22): biochemical pActivity 4.42
- NPSR1 (neuropeptide S receptor 1): biochemical pActivity 7.9
